GO term: mechanosensitive monoatomic ion channel activity
Species: Xenopus tropicalis
Database: Gene Ontology annotations
Description: Enables the transmembrane transfer of an monoatomic ion by a channel that opens in response to a mechanical stress.
Identifier: GO:0008381
Synonyms: mechanically gated channel activity; mechanically-gated channel activity; mechanically-gated ion channel activity
Parent terms: is a monoatomic ion channel activity; is a gated channel activity
Child terms with annotated genes: mechanosensitive monoatomic cation channel activity (2)
Aspect: molecular function
Evidence codes: IBA biological aspect of ancestor; IEA electronic annotation

Genes annotated directly (2):
- piezo1 (piezo-type mechanosensitive ion channel component 1): enables, IEA
- piezo2 (piezo-type mechanosensitive ion channel component 2): enables, IEA

Genes annotated directly: enables, IBA (9):
- tmc4 (transmembrane channel like 4)
- tmc1 (transmembrane channel like 1)
- tmc5 (transmembrane channel like 5)
- tmc3 (transmembrane channel like 3)
- tmc7 (transmembrane channel like 7)
- tmc6 (transmembrane channel like 6)
- tmc2l (transmembrane channel like 2 like)
- LOC116411739
- tmc8 (transmembrane channel like 8)

Further genes annotated to more specific terms (2):
- nalf1 (NALCN channel auxiliary factor 1)
- nalf2 (NALCN channel auxiliary factor 2)
